Organism: Homo sapiens
Source: DISEASES (Jensen lab), knowledge channel; confidence from 1 to 5

Genes annotated directly (1):
- ELN (elastin): confidence 5, MedlinePlus

Further genes annotated to more specific terms (47):
GTF2IRD2, STX1A, TNNI3, MLXIPL, TBL2, LAT2, TPM1, VPS37D, ACTC1, RFC2, DNAJC30, BAZ1B, BCL7B, FKBP6, CLDN3, ABHD11, MYL3, JPH2, PRKAG2, ACAD9, VCL, NEXN, CLIP2, TRIM50, ACTN2,
LIMK1, NSUN5, CALR3, CSRP3, GTF2I, EIF4H, PLN, METTL27, MYOZ2, TCAP, MYH7, MYL2, GTF2IRD1, BUD23, NCF1, hsa-miR-590-5p, TMEM270, FZD9, TNNT2, MYBPC3, TTN, CLDN4

Term: aortic valve stenosis
An aortic valve disease that is characterized by narrowing of the heart's aortic valve opening.
Identifier: DOID:1712
Synonyms: aortic stenoses; aortic stenosis; aortic valve stenoses; AS; rheumatic aortic stenosis; rheumatic aortic valve stenosis
Parent terms: is a aortic valve disease; is a Ventricular Outflow Obstruction
Child terms with annotated genes: supravalvular aortic stenosis (28); subvalvular aortic stenosis (20)
